# acrosin binding (GO:0032190)

Organism: Danio rerio
Source: FishEnrichr library GO Molecular Function 2018
Set type: genes annotated to a Gene Ontology molecular function

Genes (9):
- zp3e (zona pellucida glycoprotein 3e)
- si:ch211-14a17
- zp3c (zona pellucida glycoprotein 3c)
- zpcx (zona pellucida protein C)
- zp3d
- si:ch211-67f13
- zp3 (zona pellucida glycoprotein 3)
- zp3b (zona pellucida glycoprotein 3b)
- zp3a.1 (zona pellucida glycoprotein 3a, tandem duplicate 1)
